GW701424A
Homo sapiens, Probes & Drugs

Targets (5):
- DDR1 (discoidin domain receptor tyrosine kinase 1): inhibitor; biochemical pActivity 6.62
- DDR2 (discoidin domain receptor tyrosine kinase 2): inhibitor; biochemical pActivity 5.95
- KDR (kinase insert domain receptor): biochemical pActivity 8.12
- PIK3CD (phosphatidylinositol-4,5-bisphosphate 3-kinase catalytic subunit delta): inhibitor; biochemical pActivity 7.95
- TEK (TEK receptor tyrosine kinase): biochemical pActivity 6.41; cellular pActivity 7.15
